# protein-folding chaperone binding

Organism: Gallus gallus
Source: Gene Ontology annotations
Aspect: molecular function
Evidence codes: IBA biological aspect of ancestor; IEA electronic annotation; IMP mutant phenotype; IPI physical interaction; ISS sequence or structural similarity

Binding to a chaperone protein, a class of proteins that bind to nascent or unfolded polypeptides and ensure correct folding or transport.

Genes annotated directly (5):
- FNIP1 (folliculin interacting protein 1): enables, ISS; IBA
- HSP90AA1 (heat shock protein 90 alpha family class A member 1): enables, IMP PMID:8832390
- TBX3 (T-box transcription factor 3): enables, IPI with UniProtKB:Q5ZIV8 PMID:18160705
- TBX5 (T-box 5): enables, IPI with UniProtKB:Q5ZIV8 PMID:18160705
- TBXT (T-box transcription factor T): enables, IPI with UniProtKB:Q5ZIV8 PMID:18160705

Genes annotated directly: enables, IEA; IBA (5):
- BAG1 (BCL2 associated athanogene 1)
- BAG3 (BCL2 associated athanogene 3)
- BAG4 (BAG cochaperone 4)
- BAG5 (BAG cochaperone 5)
- DNAJB6 (DnaJ heat shock protein family (Hsp40) member B6)

Genes annotated directly: enables, IBA; IEA (8):
- DNAJA4 (DnaJ heat shock protein family (Hsp40) member A4)
- DNAJA1 (DnaJ heat shock protein family (Hsp40) member A1)
- STUB1 (STIP1 homology and U-box containing protein 1)
- DNAJB4 (DnaJ heat shock protein family (Hsp40) member B4)
- DNAJB5 (DnaJ heat shock protein family (Hsp40) member B5)
- FNIP2 (folliculin interacting protein 2)
- PFDN6 (prefoldin subunit 6)
- HSPD1 (heat shock protein family D (Hsp60) member 1)

Genes annotated directly: enables, IEA (44):
- A0A8V0ZVA9
- A0A8V1AFM6
- AHSA1 (activator of Hsp90 ATPase activity 1)
- AHSA2 (AHA1, activator of heat shock 90kDa protein ATPase homolog 2)
- ALB (albumin)
- AMFR (autocrine motility factor receptor)
- ATP1A1 (ATPase Na+/K+ transporting subunit alpha 1)
- BAG2 (BAG cochaperone 2)
- BIN1 (bridging integrator 1)
- CDC25A (cell division cycle 25A)
- CDC37 (cell division cycle 37)
- CFTR (cystic fibrosis transmembrane conductance regulator)
- CP (ceruloplasmin)
- DNAJB1 (DnaJ heat shock protein family (Hsp40) member B1)
- DNAJB2 (DnaJ heat shock protein family (Hsp40) member B2)
- DNAJC1 (DnaJ heat shock protein family (Hsp40) member C1)
- DNAJC10 (DnaJ heat shock protein family (Hsp40) member C10)
- DNAJC9 (DnaJ heat shock protein family (Hsp40) member C9)
- FGB (fibrinogen beta chain)
- FICD (FIC domain containing)
- GET4 (golgi to ER traffic protein 4)
- GNB5 (G protein subunit beta 5)
- GRPEL1 (GrpE like 1, mitochondrial)
- GRPEL2 (GrpE like 2, mitochondrial)
- HES1 (hes family bHLH transcription factor 1)
- HSCB (HscB mitochondrial iron-sulfur cluster cochaperone)
- HSPA8 (heat shock protein family A (Hsp70) member 8)
- KSR1 (kinase suppressor of ras 1)
- LOC107050103 (E3 ubiquitin-protein ligase synoviolin-like)
- LRP2 (LDL receptor related protein 2)
- MLEC (malectin)
- PARK2 (parkin RBR E3 ubiquitin protein ligase)
- PIH1D3 (PIH1 domain containing 3)
- RNF207 (ring finger protein 207)
- SACS (sacsin molecular chaperone)
- SCARB2 (scavenger receptor class B member 2)
- SLC12A2 (solute carrier family 12 member 2)
- SLC25A17 (solute carrier family 25 member 17)
- SUGT1 (SGT1 homolog, MIS12 kinetochore complex assembly cochaperone)
- TERT (telomerase reverse transcriptase)
- TIMM10 (translocase of inner mitochondrial membrane 10)
- TIMM44 (translocase of inner mitochondrial membrane 44)
- USP13 (ubiquitin specific peptidase 13)
- VWF (von Willebrand factor)

Genes annotated directly: enables, IBA (6):
- DNAJB13 (DnaJ heat shock protein family (Hsp40) member B13)
- DNAJC3 (DnaJ heat shock protein family (Hsp40) member C3)
- ERP29 (endoplasmic reticulum protein 29)
- LOC425431 (dnaJ homolog subfamily A member 1-like)
- PTGES3 (prostaglandin E synthase 3)
- PTGES3L (prostaglandin E synthase 3 (cytosolic)-like)

Further genes annotated to more specific terms (17):
A0A8V0ZRL8, GPR37, DNLZ, PPEF2, DNAJB8, DNAJC8, ST13, METTL21A, IQCG, DNAJC2, DNAJB14, DNAJB12, HIKESHI, DNAJC18, HDAC8, ERN1, DNAJA2

Identifier: GO:0051087
Synonyms: chaperone protein binding
Parent terms: is a protein binding
Child terms with annotated genes: Hsp70 protein binding (30)
